Organism: Mus musculus
Source: miEAA, TransmiR Transcription factors precursor

microRNAs (21):
mmu-mir-5136, mmu-mir-12191, mmu-mir-6913, mmu-mir-7237, mmu-mir-7038, mmu-mir-6928, mmu-mir-6905, mmu-mir-6967-1, mmu-mir-1958, mmu-mir-7065, mmu-mir-6359, mmu-mir-101c, mmu-mir-7081, mmu-mir-7027, mmu-mir-697, mmu-mir-6418, mmu-mir-5112, mmu-mir-7020, mmu-mir-7008, mmu-mir-7036a, mmu-mir-6984

microRNA set: Rora
